Organism: Drosophila melanogaster
Source: FlyBase phenotype annotations (phenotypic class, or the anatomical structure affected)

Genes whose perturbation gives this phenotype (2):
- insc (inscuteable): insc<P8> PMID:7615665
- rho (rhomboid): rho<5> PMID:2110920

Phenotype: muscle cell of abdominal 2 dorsal oblique muscle 4
Any muscle cell (FBbt:00005074) that is part of some abdominal 2 dorsal oblique muscle 4 (FBbt:00058516).
Identifier: FBbt:00000697
Synonyms: A2 DO4 cell
Parent terms: is a muscle cell of A1-7 dorsal oblique muscle 4; is a abdominal 2 dorsal oblique muscle cell; part of abdominal 2 dorsal oblique muscle 4
